forebrain neuroblast division
Homo sapiens, Harmonizome dataset GO Biological Process Annotations 2015

The division of a neuroblast located in the forebrain. Neuroblast division gives rise to at least another neuroblast. (Gene Ontology, GO_0021873)

Link: http://amigo.geneontology.org/amigo/term/GO:0021873
Set type: biological process

Genes (7):
- ASPM (assembly factor for spindle microtubules)
- DCT (dopachrome tautomerase)
- FGFR1 (fibroblast growth factor receptor 1)
- FGFR2 (fibroblast growth factor receptor 2)
- LEF1 (lymphoid enhancer binding factor 1)
- NUMB (NUMB endocytic adaptor protein)
- NUMBL (NUMB like endocytic adaptor protein)
